# steroids

Organism: Homo sapiens
Source: Harmonizome dataset GeneRIF Biological Term Annotations
Set type: biological term
Association: gene-biological term associations from literature-supported statements describing functions of genes
Measurement: association by literature curation

Genes (66):
A2M, ABCB1, ABCB11, ABCC11, ABCG2, ADIPOQ, AKR1B10, AKR1C1, AKR1C4, APOA1, APOB, AR, ATP8B1, C3, CCL11, CYP17A1, CYP19A1, CYP21A2, CYP2C8, CYP2D6, CYP3A4, CYP7B1, EDN1, F8, FDX1,
GH1, GHRL, HSD17B2, HSD3B1, HSD3B2, IGF1, IGFBP3, IL13, IL2RA, IL5, INHBA, INS, KISS1, KISS1R, LEFTY2, LEP, LEPR, MC2R, MMP9, MUC4, NR1H4, NR1I2, NR3C1, NSDHL, PGF,
PGR, PTEN, PTGFR, RPS19, SCGB1A1, SERPINA6, SFTPD, SHBG, SLCO2B1, STS, SULT2A1, TPMT, UGT1A4, UGT2B17, VEGFA, VWF
